Organism: Homo sapiens
Source: Enrichr library Enrichr Submissions TF-Gene Coocurrence
Set type: genes that most often occur with a transcription factor in gene lists submitted by users
Resource: http://amp.pharm.mssm.edu/Enrichr

Genes (299):
ABL1, ABR, ACTB, ACTG1, ACTN1, ACTN4, ADNP, AGO1, AGO2, AGRN, AHDC1, AHNAK, AKT1, ANKRD11, ANKRD52, AP2M1, APP, ARID1A, ARID1B, ASH1L, ATF3, ATN1, ATP1A1, ATP1B1, ATP2A2,
ATXN2, ATXN2L, AURKB, AXL, BAZ2A, BCL9L, BHLHE40, BRCA1, BRD4, BTG2, CAD, CALR, CBL, CCND1, CCND2, CD44, CDC42, CDC42BPB, CDK6, CDKN1A, CELSR1, CHD2, CHD3, CHD4, CHD6,
CHD7, CHD8, CIC, CNOT3, COL1A1, CREBBP, CSNK1D, CSNK1E, CTDSP2, CTNNB1, CUL3, CUX1, DBN1, DDIT4, DDOST, DDR1, DDR2, DDX17, DIP2A, DLC1, DNMT3A, DNPEP, DOT1L, DPYSL2, DST,
DUSP1, DVL1, DVL2, DYNC1H1, DYRK1A, ECE1, EEF2, EGFR, EGR1, EIF4G1, EP300, EP400, EPAS1, EPRS1, ERBIN, FADS1, FANCA, FASN, FBN1, FGFR1, FGFR3, FLNA, FLNB, FN1, FOS,
FOSL2, FOXO3, FOXP1, FOXP4, FURIN, FZD9, GAPDH, GATAD2B, GIGYF1, GNAS, GPI, GSE1, GSK3B, HCFC1, HHAT, HIPK2, HMGA1, HNRNPUL1, HOOK1, HOOK2, HSP90AA1, HSPA8, HSPB1, HSPG2, HUWE1,
IGF1R, IGF2R, ILF3, INPPL1, IRF2BPL, IRS2, ITGB1, ITM2C, ITPR3, JADE2, JAG1, JUN, JUNB, JUP, KAT6A, KDM4B, KDM5B, KDM6B, KHSRP, KMT2A, KMT2B, KMT2C, KMT2E, KMT5B, LAMA5,
LAMC1, LASP1, LENG8, LGALS1, LMNA, LPP, LRIG1, LRP1, LRP5, MAP4K4, MAPK1, MAPK3, MCM2, MCM7, MDM2, MED12, MED13L, MEF2D, MELTF, MIDN, MKNK2, MLF2, MRTFA, MTOR, MYC,
MYH10, MYH9, MYO9B, NAV1, NAV2, NCKAP1, NCOA3, NCOA6, NCOR2, NDRG1, NF1, NFIA, NFIC, NFIX, NOTCH1, NOTCH2, NOTCH3, NPPC, NUAK1, PABPC1, PDLIM7, PDPK1, PER1, PHF2, PHF21A,
PHLDA1, PIGU, PIK3R1, PIK3R2, PITRM1, PKM, PKN1, PLEC, PLXNA1, PLXNB2, POGZ, POLR1B, POLR1G, POLR2A, PRG2, PRKCA, PRKCSH, PRNP, PRRC2A, PRRC2B, PRRC2C, PSMD2, PTBP1, PTEN, PTK7,
PTP4A3, PTPRF, PTPRM, PTPRS, PXDN, RAI1, RARA, RELA, RERE, RHOB, RNF44, RREB1, RRM2, SBF1, SETD5, SF1, SGK1, SH3PXD2A, SHC1, SLC2A1, SLC7A5, SMAD3, SMAD4, SMARCA4, SMARCC2,
SOX4, SPAG9, SPARC, SPEN, SPTAN1, SPTBN1, SQSTM1, SRC, SRCAP, SRRM2, STAT1, STAT3, STXBP1, TBL1XR1, TCF3, TCF4, TCF7L2, TFRC, TGFBR2, THBS1, TLN1, TNRC18, TNRC6B, TNS1, TP53,
TPM1, TRAF3, TRIO, TRRAP, TSC1, TTYH3, TUBA1A, TUBB, TXNIP, UBAP2L, UBC, UBR4, VCL, VEGFA, VIM, WASF2, WDFY3, WNK1, YWHAZ, ZFHX3, ZFP36L1, ZMIZ1, ZMIZ2, ZYX

Gene set: DVL3
